Organism: Arabidopsis thaliana
Source: Gene Ontology annotations
Aspect: biological process
Evidence codes: IDA direct assay

Genes annotated directly (2):
- UPS1 (ureide permease 1): involved in, IDA PMID:15308648
- UPS2 (ureide permease 2): involved in, IDA PMID:15308648

Further genes annotated to more specific terms (3):
- NAT12 (nucleobase-ascorbate transporter 12)
- PDE135
- UPS5 (ureide permease 5)

GO term: uracil transport
The directed movement of uracil, 2,4-dioxopyrimidine, into, out of or within a cell, or between cells, by means of some agent such as a transporter or pore.
Identifier: GO:0015857
Parent terms: is a pyrimidine nucleobase transport
Child terms with annotated genes: uracil transmembrane transport (5)
